OSR2 (odd-skipped related transciption factor 2)
Homo sapiens, ChEA3, Enrichr query co-occurrence library

Content: the 300 genes that most often appear with the factor in gene lists submitted for enrichment analysis

Co-occurring genes (298):
EGR1 FOS CXCL10 CYP1B1 DCN KLF4 ADM OSER1 AURKB IGFBP5 PDGFRA IGFBP3 GPNMB CXCL12 BHLHE40 DLEC1 PTP4A3 THBS1 CCN2 TGFBR3 ATF3 CCN1 ADAMTS1 COL1A1 TGFBI
EFEMP1 SGK1 MME PLPP3 RGS2 DDR2 FBLN1 IGFBP4 TXNIP NCOA3 IGFBP6 MFAP4 ID3 LRIG1 THBS2 MGP SFRP1 SERPINF1 MAFB SFRP2 SOX9 TWIST1 ZFP36 NR2F2 C3
OGN FN1 NR4A2 DUSP12 FST ENPP2 CLU EBF1 DKK1 SLIT2 LUM PCDHB16 BMP4 CNTN1 GDF15 DUSP6 COL12A1 GEM CDKN1A GATA3 PXMP2 GAS1 COL14A1 SULF1 SIX1
TBX3 EGR2 ID1 PRRX1 WNT5A EGR3 JUN DDIT4 LOX COL5A1 CTSK SMIM29 CPA4 FOXC1 TINAGL1 VSIG2 PTX3 IGFBP2 COL3A1 PTGS2 COL1A2 HTRA1 EDN1 HOOK2 TIMP3
CCDC80 COL15A1 PXDN FMO4 LPAR1 APOD IER3 SERPINB8 LOXL2 PDGFD SVEP1 LPL FBN1 CRISPLD2 MATN2 OLFML3 ID2 IFITM1 PENK CCND1 ASPN ALDH1A3 FBLN2 RHOB PLXNA1
GATA6 GPX3 RRM2 NRN1 GADD45B ISLR GREM1 NR2F1 CCN5 TNC FOSB AQP1 COLEC12 MFAP5 CCL2 CAV1 ADAMTS5 SERPINE1 MMP2 MT2A NDRG1 CFH NUPR1 ACKR3 COL6A3
EFNB2 COL6A2 PDGFRL KLF5 MEIS2 GPRC5A LRRC17 COL4A1 PLAU CRABP2 PPARG SLIT1 STC2 SELENOP ALDH1A1 MSX1 MYLK GSN TNFAIP6 POSTN CITED2 ACTA2 IFIT1 RND3 SEMA3C
SNAI2 TFAP2A SMOC2 DPT COL6A1 AGTR1 GATD3 CDH11 IRX3 TAGLN GJA1 CPXM1 LGALS3 VGLL3 GASK1B PDK4 CEBPD G0S2 PCOLCE FGFR1 NID2 SERPINE2 FHL2 DPP4 SERPING1
HOXC6 NIBAN1 NFIB SCARA5 SPARC PTGES IGF1 VCAN KRT18 SPON2 EMP1 PMEPA1 PTGIS PTN PHLDA1 TBX2 MYC SOCS3 PRELP CXXC1 ITGBL1 HAS2 PITX2 TSC22D3 CHRDL1
TOP2A GATA2 CFD INHBA PMAIP1 PLPPR3 COL4A2 CSTB EFHD1 VCAM1 DUSP4 SEMA5A TBX15 BTG2 TNXB AKAP12 PBK PLK2 JUNB MAF NUAK1 DSP RGCC NR4A1 PLAT
KLF2 NT5E NFIA ANXA3 C1QTNF1 FBLN5 PRSS23 GBP2 NR4A3 CD248 TGM2 SCARA3 STC1 BMP2 FSTL1 PAMR1 KCTD12 FZD7 EPAS1 MLF2 PTGER4 CXCL14 ANXA1 LIMCH1 CHEK2
CAVIN2 FLRT2 TIMP2 CYBRD1 THBD BGN PLAGL1 INHBB FRZB MRTFA MITF EBF3 PRDM1 AHNAK SHOX2 FADS1 JAG1 SOD3 DPYSL2 APCDD1 IFIT3 PCOLCE2 NPTX1
